C2 domain
Caenorhabditis elegans, WormEnrichr library InterPro Domains 2019

Set type: genes whose proteins contain a domain or belong to a family

Genes (19):
- snt-1 (C2 domain-containing protein;Synaptotagmin-1)
- snt-2 (Synaptotagmin 2)
- syd-1 (Rho GTPase-activating protein syd-1)
- unc-10 (Rab-3-interacting molecule unc-10)
- cla-1 (Protein clarinet)
- tra-3 (Calpain-5)
- plc-3 (1-phosphatidylinositol 4,5-bisphosphate phosphodiesterase gamma plc-3)
- piki-1 (Phosphatidylinositol 3-kinase piki-1)
- pkc-1 (Protein kinase C;Protein kinase C-like 1B)
- nra-1 (Nicotinic receptor-associated protein 1)
- unc-13 (Phorbol ester/diacylglycerol-binding protein unc-13;Protein kinase C)
- rbf-1 (Rabphilin-1)
- aex-1 (C2 domain-containing protein aex-1)
- fer-1 (C2 domain-containing protein;Sperm vesicle fusion protein fer-1)
- rgs-7 (C2 domain-containing protein;RGS domain-containing protein;Regulator of G-protein signaling rgs-7)
- egl-8 (1-phosphatidylinositol 4,5-bisphosphate phosphodiesterase;1-phosphatidylinositol 4,5-bisphosphate phosphodiesterase beta egl-8;Phosphoinositide phospholipase C)
- pkc-2 (Protein kinase C;Protein kinase C-like 2)
- plc-1 (1-phosphatidylinositol 4,5-bisphosphate phosphodiesterase epsilon-1;Phosphoinositide phospholipase C)
- gap-2 (Ras GTPase-activating protein gap-2)
